Disease: Long narrow head
Species: Homo sapiens
Database: DisGeNET, all sources
UMLS: C0221358
Class: Congenital Abnormality

Score 0.1 to 0.3 (154):
SHANK3, JAG1, AKT1, ALPL, ARSB, ATP6V1B2, ATRX, BLM, BRCA1, BRAF, BRCA2, CHRNG, CNTN1, NKX2-5, DLX3, DYNC1H1, ERCC4, ERF, FANCA, FANCC, FANCD2, FANCE, FANCB, FANCF, FANCG,
FBN1, FBN2, FKTN, FGFR2, MTOR, GATA4, GATA6, GDF1, GJA5, H3-3A, HNRNPK, HSD17B4, IDS, IDUA, INPPL1, SNHG14, LETM1, KMT2A, TRIM37, MVK, MYH3, NDN, NOTCH2, NOTCH3, NPR2,
ORC4, PEX1, PEX6, PEX10, PEX12, PEX13, PEX14, PI4KA, PLOD1, PRPS1, PTEN, PEX19, PEX2, PEX5, RAD51, RAD51C, RAF1, RPL10, RPS6KA3, RYR1, SKI, SLC3A1, SLC6A9, SNRPN, TBX1,
TFAP2A, TWIST1, UBA1, VDR, NSD2, NELFA, XRCC2, MKRN3, ZNF142, SMC1A, OFD1, PEX3, CNTNAP1, CDK13, PEX11B, HERC2, SNAP29, PEX16, PREPL, CEP57, TMEM94, CUL7, FIG4, MKRN3-AS1, APC2,
CITED2, MAD2L2, KDM5B, MAN1B1, TAB2, SLC35D1, EXOC6B, SATB2, OBSL1, ZFPM2, NPAP1, IFT81, SETD2, UBE2T, IFT52, TMEM216, KCNK9, MAGEL2, DYM, FANCL, RFWD3, FANCI, CHD7, PEX26, VAC14,
IFT122, ERMARD, KMT2E, WDR35, FANCM, WDR19, ALX4, NSD1, PALB2, ASXL3, ITCH, CCDC8, BRIP1, SLX4, KLC4, IFT43, C12orf57, RAB39B, DIS3L2, NKX2-6, HGSNAT, GATA5, PWAR1, EBF3, FAM177A1,
SNORD115-1, PWRN1, SNORD116-1, RNU4ATAC
